Organism: Homo sapiens
Source: ChEA3 tissue library, hematopoietic
Content: genes co-expressed with the factor in samples of this tissue

Co-expressed genes (300):
RPL23AP72, DYNLL1P4, CYCSP17, EBAG9P1, RP11-124G5.1, PRR13P1, RP11-778D9.9, CYCSP12, RP11-321A17.3, RP11-5P18.1, RPL34P22, MED6P1, RP11-409C19.2, AC013410.1, RPS3AP39, RP11-486O13.3, PTPN2P1, RPL31P59, HIGD1AP3, CCDC149, RPL21P10, HNRNPA1P9, CYCSP51, ALOX15P2, TPTE2P4,
HOXA4, CYCSP34, TNFSF12-TNFSF13, SH3RF1, GOLGA8G, RSPO1, RPAP1, HMGB1P42, RP11-848D3.4, HIGD1AP5, RP11-125H8.1, GOLGA8F, CCSER1, GSTT2, POLR3GL, OR7E33P, IL3, CLDN14, CUTC, RP11-641C17.2, FAM182B, HNRNPA1P68, RP11-432B6.1, RP11-325P15.1, EIF4A1P7,
CEP192, BCAP31P1, RP11-974F13.1, RPL30P15, ANKRD19P, RPS3AP9, RP11-156F23.2, KCTD9P4, RP11-377K22.2, SKIC8, ITPKA, HIGD1AP16, MTFP1, KIAA0753, RP11-521C10.1, AC090453.1, PCDHB19P, CYCSP39, CDH12P4, CIAO1, HEMK1, RP11-291H24.1, ZBTB22, RP3-467N11.2, RP4-717I23.2,
HNRNPA1P69, CHRNA6, TECRP1, RPL17P43, RP11-548K12.12, DHX16, GSTA4, IL11RA, MOCS3, RP11-333A23.1, JOSD2, KHK, MTND5P35, DCUN1D1, CTC-444N24.9, MTND5P19, RPS3AP30, SLC16A10, BRF2, SLC66A1LP, THRB, ST6GAL2, RP11-544A12.5, RP11-90H3.1, HBS1L,
RHPN2, RP11-255I10.1, CH17-258A22.4, BCAP31, RP4-595K12.2, FNBP1L, CTC-470C15.1, CTD-2010I16.1, ZNF813, EGR3, UQCRBP1, SEMA3C, AC108039.3, ANKIB1, AC144838.3, RP11-829H16.5, RP5-1120P11.4, MTND5P9, SDHAF2, SLC39A8, CANT1, RPL9P25, LRATD2, RETREG2, ZC4H2,
SLC26A2, ZNF271P, ZDHHC20P4, AC020983.5, TMEM184C, TULP2, RP4-725G10.3, GSG1L, RPL34P26, PPIEL, ZNF652, GJB7, VPS13A, KRT18P21, RP5-1106E3.1, NPAP1P2, FIZ1, GOLGA8VP, RPL5P15, USP47, TSTD2, RPL17P26, MTRR, CTC-287O8.1, PURA,
RP11-420K14.3, EXTL2, TPRKB, PMS2P2, FRMD6, RPL7P56, SLAMF6, NADK2, KIF22, PLEKHA8P1, RP11-29H23.6, SLC39A9, ZNF141, HNRNPA1P63, ARMC8, GBP3, OR2AJ1, RNF26, VDAC1P7, BCCIP, RPL4P1, RP11-346C16.4, BANP, MACROD1, ANKRD13A,
MOSMO, RP11-193E15.4, SMPDL3B, RPL12P16, RP11-691N7.6, FHL3, CKAP2, CTD-2313D3.1, PHF13, DLC1, WRAP73, GALNT10, TPTE2P5, RP11-744K17.8, KBTBD4, RP11-465N4.2, INSYN2A, DUSP12P1, CTC-512J14.7, RPL7AP14, XX-CR54.1, RP13-122B23.9, AGO2, NACAP2, RPS3P6,
KLHL34, BLMH, RP11-745O10.4, NLN, RP4-785G19.2, IL7, UBE2G2, SLC10A4, NAA80, VCF1, MRPS31, TPM3P7, PRDM12, NPM1P36, ZNF717, NSMCE2, AC000095.12, AC013461.1, PABPC1P2, LMAN1, STXBP5, MORC3, GAGE10, HSPB1P2, NF1,
PDZD8, RP11-478C6.1, ZNF718, ZNF384, TMEM135, TYW1, RP11-490K7.1, HSP90AB1, RWDD1, SCTR, CTD-3092A11.3, GOLGA8R, RPL38P1, GAPDHP68, CHRNB4, ANKRD30B, RPS20P2, RP11-89K11.1, RP3-437C15.1, S100PBP, PSMC5, RPL21P17, HBG2, FANK1, GMEB2,
HIBADH, STX16, TMEM18, EBF3, ALDH4A1, SHPK, P4HA1, ZNF84, MFSD12, PDE6D, ANKRD50, PHF7, COG3, RP11-539G18.1, KMT5C, AL354822.1, USP9YP21, APOB, RBMX2P5, CD300LD, RP11-403I13.9, LRRC37A7P, ARL9, PRR19, RP11-573G6.2,
ERMAP, FRG1KP, LAMTOR3, INPP5E, AGAP5, TCEAL3, RPS4XP22, RPL7P38, HERC2P3, POP1, RP11-443F16.1, KIAA1586, KIF27, EID1, RP11-681N23.1, MAST3, AC240274.1, MAP1LC3BP1, RP11-626K17.2, TUBBP2, RP11-109P14.2, PBK, AMMECR1L, MRPL49P1, CEP57

Transcription factor: ZNF175 (zinc finger protein 175)
